Transcription factor: Ebf2 (early B cell factor 2)
Species: Mus musculus
Database: DoRothEA, low-confidence levels D and E
Confidence scale: A (highest, curated) to E (lowest, predicted from motifs or co-expression)

Confidence E, positive mode of regulation (522):
2510009E07Rik, A530016L24Rik, Aatk, Abca8b, Abcc9, Abhd17c, Abi3bp, Ablim3, Ackr1, Ackr3, Adam33, Adamts1, Adamts12, Adamts15, Adamts3, Adamts5, Adamtsl3, Adcy1, Adcy5, Adcyap1r1, Adgra2, Adgrb3, Adgrd1, Adgrf5, Adgrl4,
Adra1d, Adra2b, Afap1l1, Afap1l2, Agmo, Agtr1a, Agtr1b, AI661453, Akap12, Aldh1a2, Alx4, Angpt1, Angptl1, Angptl7, Ank2, Ankrd29, Ano3, Aoc3, Aox1, Ap1s2, Apbb2, Apod, Apold1, Aqp1, Arhgap15,
Arhgap20, Arhgap29, Arhgap31, Arhgap6, Arhgdib, Arhgef10, Aspa, Atp10a, Atp1a2, AU021092, Avpr1a, Axl, B3gnt2, B4galnt1, Bche, Bhlhe22, Bhmt2, Bicc1, Bmp5, Bmper, Bnc2, Boc, C1qtnf1, C3, C6,
C7, Cacna1a, Cacna1c, Cadm3, Cald1, Camk2a, Casq2, Cav1, Cav2, Cavin1, Cavin2, Cbln4, Ccdc80, Cd248, Cd300lg, Cd34, Cd36, Cd93, Cdh19, Cdh5, Cdh6, Cdk14, Cdo1, Cep112, Cfd,
Chrdl1, Cilp, Clec14a, Clec3b, Clmp, Clstn2, Cnrip1, Cntfr, Cobll1, Coch, Col12a1, Col14a1, Col25a1, Col5a2, Col5a3, Col6a1, Col8a1, Colec12, Colgalt2, Coro2b, Cox4i2, Cox7a1, Cpe, Cpxm2, Cryab,
Csgalnact1, Cspg4, Csrp1, Ctso, Cxcl12, Cxcl14, Dclk1, Dclk3, Dcn, Ddr2, Dennd2a, Dgkb, Dgkg, Dlc1, Dmd, Dmrt3, Dnajb5, Dnm3, Dpt, Dpy19l2, Dpysl2, Dpysl3, Dsel, Dzip1, Ebf1,
Ebf3, Ecm2, Ednrb, Efemp2, Ehd2, Elovl2, Emcn, Eml1, Emp1, Emx2, Enpep, Enpp4, Entpd3, Epas1, Epb41l2, Epha3, Eps8, Erg, Eya2, Eya4, F8, Fabp4, Fads3, Fam124a, Fam162b,
Fbln2, Fbn1, Fbxl7, Fermt2, Fez1, Fgf1, Fgf10, Fgf18, Fgf2, Fgf7, Fgfr1, Fgl2, Fhl1, Fhl5, Fibin, Fign, Fkbp10, Fkbp7, Flna, Flrt2, Fn1, Foxd1, Foxf2, Frmd3, Frmd6,
Fstl1, Fstl3, Fxyd6, Fzd4, Gap43, Gas1, Gas7, Gask1a, Gata6, Gfpt2, Ghr, Gja4, Gjc1, Gldn, Gli3, Glipr2, Glp2r, Gng11, Gng2, Gpc3, Gpc6, Gpr173, Greb1, Grik3, Grk5,
Gsn, Gucy1a1, Gucy1a2, Gucy1b1, Gypc, Hcn1, Heyl, Hic1, Hmcn2, Hspa12a, Hspb6, Hspb7, Hspg2, Htra1, Icam2, Igf2, Igfbp5, Igfbp6, Igfbp7, Il17d, Inmt, Irag1, Ism1, Itga7, Itih5,
Itm2a, Jcad, Jph2, Kank3, Kcnab1, Kcnd2, Kcnj8, Kctd12, Klhl13, Klhl4, L1cam, Lama4, Lamc1, Ldb3, Lgi2, Lgi4, Lhfp, Lima1, Lims2, Lmod1, Lpl, Lrp1, Lrrc32, Lrrc49, Lrrc4c,
Lrrn4cl, Map1a, Map1b, Map3k9, Map7d3, Mapk8ip1, Marchf2, Mcam, Medag, Mef2c, Meox1, Meox2, Mfap5, Mgp, Mmp16, Mmrn1, Mmrn2, Mn1, Mpz, Mras, Mrgprf, Msrb3, Msx1, Myct1, Myoc,
Nap1l5, Nav3, Ncald, Ncam2, Negr1, Nes, Nexn, Nfia, Nfib, Ngf, Ngfr, Niban1, Nid2, Nkain2, Nmnat2, Nova1, Nox4, Npr1, Npy5r, Nr2f2, Nrn1, Nrp1, Nt5e, Ntm, Ntrk2,
Ntrk3, Ogn, Olfm1, Olfml1, Olfml2b, Omd, Or51e1, Or51e2, Osr1, Osr2, Palmd, Parm1, Parva, Pcdh9, Pcdhb17, Pcdhb3, Pcdhga2, Pcolce2, Pcp4, Pcsk5, Pde1a, Pde1c, Pde3a, Pde5a, Pde9a,
Pdgfb, Pdgfrb, Pdgfrl, Pdzrn4, Pear1, Pecam1, Peli2, Phldb1, Phyhip, Pi16, Picalm, Pla2g2a, Pla2g5, Plaat3, Plaat5, Plac9, Plat, Plcb1, Plcb4, Plekha2, Pln, Plp1, Plpp3, Pls3, Plscr4,
Pmp22, Podn, Poglut3, Popdc1, Postn, Prdm16, Prdm6, Prex2, Prima1, Prkg1, Procr, Prph, Prrx1, Ptgds, Ptgfr, Ptgis, Ptpn5, Ptprb, Ptprq, Pygm, Qki, Rasgrf2, Rassf8, Rbms3, Rbpms2,
Rcan2, Reck, Reln, Rem1, Rerg, Rergl, Rftn1, Rgma, Rgs5, Rgs6, Rnf150, Robo4, Rspo3, Runx1t1, Rxrg, Ryr3, S1pr3, Sbspon, Scara5, Scn3a, Scn4b, Scn7a, Scn9a, Scrg1, Sdc2,
Sema3g, Sertm1, Sfrp1, Sfrp2, Sfrp4, Sgce, Shc4, She, Shisa3, Shisa6, Six1, Slc17a7, Slc1a7, Slc22a3, Slc2a4, Slc35f1, Slc7a2, Slc8a1, Slco1c1, Slit2, Slit3, Slitrk2, Smoc1, Smoc2, Sncg,
Sobp, Sorcs2, Sox8, Sparc, Sparcl1, Spock1, Spry2, Spsb4, Sptbn1, Srl, Srpx, Ssc5d, Stard8, Steap4, Stxbp6, Sulf1, Sv2b, Svep1, Synpo2, Syt11, Tagln, Tbx15, Tbx18, Tcf4, Tcf7l1,
Tek, Tenm3, Tgfb1i1, Tgfb2, Tgfbr2, Thbs4, Thsd7b, Timp2, Timp3, Tinagl1, Tmem150c, Tmem252, Tmem88, Tnfrsf8, Tnmd, Tnnt3, Tns2, Tpm1, Tpm2, Trabd2b, Traf5, Trpv2, Tshz2, Tshz3, Tspan18,
Tspan7, Ttc7b, Ttll7, Ttyh1, Tubb4a, Twist2, Vgll3, Vim, Vit, Vstm4, Wasf3, Wnt11, Wt1, Wtip, Xpnpep2, Zbtb47, Zcchc24, Zeb1, Zeb2, Zfhx4, Zfp423, Zfpm2
